sperm flagellum assembly (GO:0120316)
Mus musculus, miEAA, GO Annotations indirect mature

microRNAs (2):
mmu-let-7b-5p, mmu-miR-425-5p
